TET3 (tet methylcytosine dioxygenase 3)
Homo sapiens, ChEA3 tissue library, breast

Content: genes co-expressed with the factor in samples of this tissue

Co-expressed genes (300):
TRRAP, NCOA2, EP400, AGO2, OR7E96P, AVL9, AGO1, SAGE2P, OR5T2, C2orf15, RP3-355L5.3, CASTOR2, MID2, PRR14L, SPATA31B1P, LMTK2, KRTAP11-1, TMEM132D, UBN2, FAM86C1P, OR7L1P, RP11-603K19.1, SIN3A, CBL, RCC2P3,
CREBBP, FOXK2, TRAPPC10, AF254982.2, FAM166AP5, EDA, TMPPE, SMG1, CTD-2522B17.8, GTF3AP2, HELZ, AC006548.26, AC004062.2, RP11-440D17.2, FAM90A15, LNX1, KRT18P58, ELK4, RP4-800O15.3, RP11-552J9.9, IGKV1OR2-2, TANC2, KIAA1549, VN1R5, RPS3P2,
HIPK2, HIPK1, LINC00265-2P, TREML2, CTD-2027I19.2, USP17L23, CEP72, HUWE1, TRAV3, HPDL, RP11-294C11.3, AC000078.5, RIBC2, NSD1, MED13, MCM9, RP11-96L14.8, ACSM5P1, C11orf40, NMNAT1P5, CCNJP1, FKBP1AP2, SETD1B, CCSER1, CTC-507E12.1,
FLRT1, FMO10P, BX004987.1, POU2F1, OR1L3, OR1B1, PKMP4, RP11-255A11.4, ATAD2B, USP9YP3, SPAM1, FAM47B, HMGB1P18, USP34, KRTAP4-12, DMXL2, LKAAEAR1, ZNF595, RP5-967N21.2, RPL31P20, GLB1L2, PCDHGA1, PHC3, MYBPC2, LL0XNC01-16G2.1,
LRRC18, ASS1P10, CRACD, PNPT1, MROH2B, SSU72L5, TAS2R9, OR52I2, RP11-504E21.1, RP11-305E17.4, OR7E121P, NPBWR1, RP11-471G13.2, ART2P, SRGAP3, SLC25A38P1, UBE2NP1, OR7E8P, CTB-179I1.3, CTD-2028E8.1, SPDYE4, PPP3R2, GTF2I, RP1-154J13.2, TAS2R8,
MAGEB6B, GAPDHS, PCNX3, RP11-344N17.15, BP-2168N6.1, AC016894.1, RP4-614C10.5, ARID2, RP1-192P9.1, INPP4A, MTND4P10, KRT8P9, ZNF788P, TAAR3P, CTD-2194F4.2, HMGN1P28, KRTAP9-9, CTD-2319I12.9, KRTAP5-3, KRT8P50, AC079112.1, DICER1, UQCRHP4, RP11-178C3.7, COX6CP3,
RP11-18M17.1, HADHAP1, SIGLEC26P, RP11-498E11.2, KRTAP9-4, COX6CP11, IGHV3-76, SFTPA3P, IGKV3OR2-5, TET2, KRT18P54, TAS2R16, RP11-165D20.1, OR6C74, RP1-232L24.5, ATXN7, IGKV2-19, PIGQP1, VN1R70P, OR9I1, KRT125P, AC068287.1, MTND4P3, KMT2D, RP11-769N21.2,
CLDN25, ZWILCH, CT47B1, IGKV2-38, RP11-552J9.11, GS1-542M4.3, TBC1D21, OVOL2, KRTAP4-4, AC010975.2, RP11-564H18.1, RP13-147D17.1, ART2BP, CDRT15P14, OR4L1, VN1R67P, RP11-384B12.3, BDH2P1, RP11-407A16.1, APOBEC1, DEFB118, RP11-583F24.4, RP11-215C7.3, HS6ST3, OR5T1,
USF3, OR10R1P, MTND5P8, RP4-666O22.3, PPIAL4E, RP11-541M12.3, RP1-20N18.4, IGLVIV-53, RPS3AP3, RP11-38O23.7, AC093106.4, HSPA8P17, PPP1R10P1, RP11-464I4.1, OR4F28P, OR5BB1P, ABHD17AP6, AF213884.1, RP11-375N15.1, MSRB1P1, H2AC11, HNRNPFP1, RP11-492O8.1, DGKH, HIVEP1,
PPP2R2DP1, OR1Q1, MAB21L2, GLDCP1, CCNJ, PEX12P1, TRPM6, AJAP1, XCL2, RPL7P31, RP11-10F11.4, PA2G4P1, RP5-1063M23.3, S100PBP, AC004006.2, FAM90A23, RPS26P56, RP11-583F24.3, SOX1, ASXL2, CH17-262O2.2, POU2AF3, RP11-552J9.1, USP32, RP11-527L4.9,
FAM8A6P, RAPGEF6, LATS1, RBM23, ALMS1, AC087762.1, RP11-814M22.2, RP11-187C18.4, SNX18P8, OR4A41P, POM121L2, OR1L1, KCND3, RPSAP24, PRDM15, KCNN2, SPRING1, WNT4, BCAS3, GRAMD4P4, RP11-56B16.1, URAD, ENPP7P12, TET1, CT47A11,
PRR25, CAD, ALPI, RP11-28O3.1, MTND5P28, C2orf69P1, EXOC5P1, LAPTM4BP1, ATXN1L, NHSL1, ARHGAP25, LCN15, KNOP1P3, OR10G6, USP17L22, AKR1B10P2, CBX5, SOX6, MTCYBP17, PRMT8, TRIM51BP, IGKV2D-38, RP11-404K5.3, CTD-2616J11.15, ANKRD61
